ovarian nurse cell to oocyte transport
Drosophila melanogaster, Gene Ontology annotations

Transfer of constituents synthesized in the ovarian nurse cells to the oocyte, through the ring canals, as the egg chamber is growing. An example of this is found in Drosophila melanogaster.

Identifier: GO:0007300
Parent terms: is a transport; part of oogenesis
Child terms with annotated genes: female germline ring canal formation (12); female germline ring canal stabilization (5)
Aspect: biological process
Evidence codes: HMP high-throughput mutant phenotype; IDA direct assay; IMP mutant phenotype; TAS traceable author statement

Genes annotated directly (22):
- Abl (Abl tyrosine kinase): involved in, IMP PMID:19576200
- Btk (Bruton tyrosine kinase): involved in, IMP PMID:15979065
- Catsup (Catecholamines up): involved in, HMP PMID:1783295
- chic (chickadee): involved in, HMP PMID:1783295
- cpb (capping protein beta): involved in, IMP PMID:19576200
- Dcp-1 (Death caspase-1): involved in, TAS PMID:10511707; TAS PMID:11139276
- ena (enabled): involved in, IMP PMID:19576200
- exu (exuperantia): involved in, TAS PMID:10449356
- flw (flapwing): involved in, IMP PMID:15269282
- jar (jaguar): involved in, IDA PMID:9351468; IMP PMID:9351468
- kel (kelch): involved in, IMP PMID:15979065; IMP PMID:9118811
- Khc (Kinesin heavy chain): involved in, TAS PMID:12477402
- lark (lark): involved in, IMP PMID:15452872
- Lis-1 (Lissencephaly-1): involved in, IMP PMID:10559989
- loco (locomotion defects): involved in, IMP PMID:11731228
- mi (minus): involved in, HMP PMID:1783295
- Msp300 (Muscle-specific protein 300 kDa): involved in, IMP PMID:16337624
- Nup154 (Nucleoporin 154kD): involved in, IMP PMID:17410542
- qua (quail): involved in, HMP PMID:1783295
- Rok (Rho kinase): involved in, IMP PMID:16887114
- sqh (spaghetti squash): involved in, IMP PMID:19005218
- Src64B (Src oncogene at 64B): involved in, IMP PMID:15979065

Further genes annotated to more specific terms (10):
- arm (armadillo)
- cher (cheerio)
- Cortactin (cortactin)
- Hsp60C (Heat shock protein 60C)
- hts (hu li tai shao)
- nesd (nessun dorma)
- pcs (parcas)
- Pen (Pendulin)
- rngo (rings lost)
- SCAR (SCAR)
